Relations of Homo sapiens CPED1 in curated interaction databases, through Pathway Commons

CPED1 interacts with APP (BioGRID) [PMID 21244100]; HNF4A (BIND) [PMID 14988562]; STAU1 (BioGRID) [PMID 36232890].